NEDD1 (Homo sapiens): relations recorded in curated interaction databases

NEDD1 interacts with AATK (IntAct/BioGRID) [PMID 35384245]; ACTB (BioGRID) [PMID 23443559]; ACTR3 (BioGRID) [PMID 34079125]; ACY1 (BioGRID) [PMID 35831314]; AFG3L2 (IntAct/BioGRID) [PMID 26496610]; ALYREF (BioGRID) [PMID 23443559]; AMZ1 (BioGRID) [PMID 33961781]; ARHGEF2 (BioGRID) [PMID 29089450]; ARL1 (IntAct/BioGRID) [PMID 26496610]; ATG7 (BioGRID) [PMID 33961781]; ATP5MF (BioGRID) [PMID 26496610]; BAG2 (BioGRID) [PMID 33961781]; BICD1 (BioGRID) [PMID 28718761]; BICD2 (BioGRID) [PMID 28718761]; BLTP3A (IntAct/BioGRID) [PMID 26496610]; BPNT1 (BioGRID) [PMID 35831314]; BTRC (BioGRID) [PMID 25900982]; C10orf88 (IntAct/BioGRID) [PMID 26496610, 28514442, 33961781]; CAMK2D (IntAct/BioGRID) [PMID 28514442, 33961781]; CAPNS1 (BioGRID) [PMID 23443559]; CASK (BioGRID) [PMID 23443559]; CCDC77 (IntAct/BioGRID) [PMID 26496610]; CCP110 (IntAct/BioGRID) [PMID 26638075, 27173435, 33961781]; CCT2 (IntAct/BioGRID) [PMID 23443559, 26496610, 33961781]; CCT3 (IntAct/BioGRID) [PMID 23443559, 26496610, 33961781].
NEDD1 interacts with CCT4 (IntAct/BioGRID) [PMID 23443559, 26496610]; CCT5 (IntAct/BioGRID) [PMID 23443559, 26496610]; CCT6A (IntAct/BioGRID) [PMID 23443559, 26496610]; CCT7 (IntAct/BioGRID) [PMID 23443559, 26496610, 28514442, 33961781]; CCT8 (IntAct/BioGRID) [PMID 23443559, 26496610]; CD2BP2 (BioGRID) [PMID 28561026]; CDCA8 (IntAct/BioGRID) [PMID 26496610]; CDK1 (BioGRID) [PMID 19509060]; CDK20 (BioGRID) [PMID 33961781]; CDK5RAP2 (BioGRID) [PMID 34079125]; CENPJ (IntAct/BioGRID) [PMID 24613305, 26638075]; CEP104 (IntAct/BioGRID) [PMID 26638075]; CEP128 (IntAct/BioGRID) [PMID 26638075]; CEP131 (IntAct/BioGRID) [PMID 26496610]; CEP135 (IntAct/BioGRID) [PMID 26638075, 34079125]; CEP152 (IntAct/BioGRID) [PMID 24613305, 26638075]; CEP162 (IntAct/BioGRID) [PMID 26638075]; CEP170 (IntAct/BioGRID) [PMID 26638075]; CEP192 (BioGRID) [PMID 22895009, 24613305]; CEP290 (IntAct/BioGRID) [PMID 26638075, 33961781]; CEP44 (IntAct/BioGRID) [PMID 26638075]; CEP72 (IntAct/BioGRID) [PMID 26496610]; CEP83 (IntAct/BioGRID) [PMID 26638075]; CEP97 (IntAct/BioGRID) [PMID 26496610, 26638075, 33961781]; CHCHD1 (BioGRID) [PMID 23443559].
NEDD1 interacts with CILP (BioGRID) [PMID 23443559]; CLTA (BioGRID) [PMID 34079125]; CNTRL (IntAct/BioGRID) [PMID 26638075]; CNTROB (IntAct/BioGRID) [PMID 26638075]; CRTC2 (BioGRID) [PMID 23443559]; CRTC3 (BioGRID) [PMID 23443559]; CRY1 (IntAct/BioGRID) [PMID 26496610]; DCST1 (BioGRID) [PMID 23443559]; DCTN1 (IntAct/BioGRID) [PMID 26638075, 34079125]; DCTN3 (BioGRID) [PMID 33961781]; DERL1 (IntAct/BioGRID) [PMID 26496610]; DNAI2 (BioGRID) [PMID 33961781]; DNAJA2 (BioGRID) [PMID 33961781]; DUSP16 (BioGRID) [PMID 33961781]; DUSP5 (BioGRID) [PMID 28675297]; ECHS1 (IntAct/BioGRID) [PMID 26496610]; EGFR (BioGRID) [PMID 35384245]; ENTR1 (BioGRID) [PMID 29395067]; EP300 (BioGRID/HPRD) [PMID 16051665]; ESR2 (BioGRID) [PMID 29509190]; F12 (BioGRID) [PMID 33961781]; FAM117B (BioGRID) [PMID 23443559]; FARS2 (IntAct/BioGRID) [PMID 26496610]; FBF1 (IntAct/BioGRID) [PMID 26638075]; FBLN1 (BioGRID) [PMID 21988832].
NEDD1 interacts with FBXO28 (IntAct/BioGRID) [PMID 26496610, 28514442, 33961781]; FOCAD (BioGRID) [PMID 33961781]; FTL (BioGRID) [PMID 33961781]; GALC (BioGRID) [PMID 33961781]; GPN2 (BioGRID) [PMID 33961781]; HAUS6 (IntAct/DIP/BioGRID) [PMID 19369198]; HAUS8 (BioGRID) [PMID 21690413]; HELLS (IntAct/BioGRID) [PMID 26496610]; HERPUD2 (IntAct/BioGRID) [PMID 26496610]; HNRNPA1 (BioGRID) [PMID 23443559]; HNRNPA2B1 (BioGRID) [PMID 23443559]; HNRNPF (BioGRID) [PMID 23443559]; HNRNPL (BioGRID) [PMID 28611215]; HNRNPU (BioGRID) [PMID 23443559]; HOOK2 (IntAct) [PMID 34882091]; HPS1 (BioGRID) [PMID 33961781]; HSPA1A (BioGRID) [PMID 23443559, 33961781]; HSPA1B (BioGRID) [PMID 23443559, 33961781]; HSPA1L (BioGRID) [PMID 23443559]; HSPA2 (BioGRID) [PMID 33961781]; HSPA7 (BioGRID) [PMID 23443559, 33961781]; HSPA8 (BioGRID) [PMID 33961781]; HSPA9 (BioGRID) [PMID 23443559]; HSPBP1 (IntAct/BioGRID) [PMID 28514442, 33961781]; IFT57 (IntAct/BioGRID) [PMID 26186194, 28514442, 33961781].
NEDD1 interacts with IL3RA (BioGRID) [PMID 33961781]; INF2 (BioGRID) [PMID 33961781]; ING5 (IntAct/BioGRID) [PMID 26496610]; IRS4 (BioGRID) [PMID 23443559]; LCA5 (IntAct/BioGRID) [PMID 26638075]; LGALS3BP (IntAct/BioGRID) [PMID 26496610]; LMTK3 (IntAct/BioGRID) [PMID 35384245]; LOXL4 (BioGRID) [PMID 33961781]; LRRC61 (BioGRID) [PMID 33961781]; LY6G5B (BioGRID) [PMID 23443559]; LYZ (BioGRID) [PMID 23443559]; MAGT1 (IntAct/BioGRID) [PMID 26496610]; MAP1LC3B (BioGRID) [PMID 33545068]; MAP2K2 (BioGRID) [PMID 33961781]; MAP3K4 (IntAct/BioGRID) [PMID 26496610]; MAPRE3 (BioGRID) [PMID 34079125]; MRPL46 (BioGRID) [PMID 23443559]; MRPS18B (BioGRID) [PMID 23443559]; MRPS26 (BioGRID) [PMID 23443559]; MTCL1 (IntAct/BioGRID) [PMID 26496610]; MTMR4 (BioGRID) [PMID 28675297]; MYO15B (BioGRID) [PMID 23443559]; MZT1 (IntAct/BioGRID) [PMID 26496610]; MZT2A (IntAct/BioGRID) [PMID 26496610]; MZT2B (BioGRID) [PMID 23443559, 33961781, 35271311].
NEDD1 interacts with NAA40 (BioGRID) [PMID 33916271]; NCAPH2 (IntAct/BioGRID) [PMID 27173435]; NFKBIA (BioGRID) [PMID 32391793]; NIN (IntAct/BioGRID) [PMID 26638075, 28718761]; NINL (IntAct/BioGRID) [PMID 26638075, 28718761]; NME7 (IntAct/BioGRID) [PMID 26496610, 33961781]; NRBP2 (IntAct/BioGRID) [PMID 26496610]; NUP54 (IntAct/BioGRID) [PMID 26496610]; ODF2 (IntAct/BioGRID) [PMID 26638075]; OFD1 (IntAct/BioGRID) [PMID 26638075]; PARP16 (IntAct/BioGRID) [PMID 26186194, 28514442, 33961781]; PCM1 (IntAct/BioGRID) [PMID 26496610, 26638075, 34079125]; PDCL3 (BioGRID) [PMID 33961781]; PFDN1 (BioGRID) [PMID 33961781]; PFDN2 (BioGRID) [PMID 23443559, 33961781]; PFDN4 (IntAct/BioGRID) [PMID 28514442, 33961781]; PIPSL (BioGRID) [PMID 33961781]; PLCB3 (IntAct/BioGRID) [PMID 26496610]; PLEKHA4 (BioGRID) [PMID 31091453]; PLK1 (BioGRID) [PMID 19509060, 21690413, 25659891, 26291670]; PLK4 (BioGRID) [PMID 24613305, 27872092]; PML (BioGRID) [PMID 34795231]; POLR3F (IntAct/BioGRID) [PMID 26496610]; PPHLN1 (IntAct/BioGRID) [PMID 26496610]; PPM1A (IntAct/BioGRID) [PMID 26496610].
NEDD1 interacts with PPP1R13B (BioGRID) [PMID 33961781]; PRKN (BioGRID) [PMID 35256949]; PRPS2 (BioGRID) [PMID 33961781]; PSMC3 (IntAct/BioGRID) [PMID 26186194, 28514442]; PTEN (BioGRID) [PMID 30631154]; PXN (BioGRID) [PMID 34079125]; RAVER1 (BioGRID) [PMID 23443559]; RBMXL1 (BioGRID) [PMID 33961781]; RET (BioGRID) [PMID 26496610, 26638075, 34079125]; RND1 (BioGRID) [PMID 30797814]; RNF43 (BioGRID) [PMID 34702444]; RPL13 (BioGRID) [PMID 23443559]; RPL27 (IntAct/BioGRID) [PMID 26496610]; RPL3 (BioGRID) [PMID 23443559]; RPL38 (BioGRID) [PMID 23443559]; RPS19 (BioGRID) [PMID 23443559]; RPS2 (BioGRID) [PMID 23443559]; RPS3 (BioGRID) [PMID 23443559]; RPS3A (BioGRID) [PMID 23443559]; RPS4X (BioGRID) [PMID 23443559]; RPS9 (BioGRID) [PMID 23443559]; RRP1B (IntAct) [PMID 19710015]; S100A6 (BioGRID) [PMID 33961781]; SACM1L (BioGRID) [PMID 35271311]; SASS6 (IntAct/BioGRID) [PMID 26638075, 34079125].
NEDD1 interacts with SCAF11 (IntAct/BioGRID) [PMID 26496610]; SCLT1 (IntAct/BioGRID) [PMID 26638075]; SCO2 (BioGRID) [PMID 23443559]; SF3B3 (BioGRID) [PMID 33961781]; SOHLH1 (BioGRID) [PMID 33961781]; SPICE1 (IntAct/BioGRID) [PMID 26638075]; SSX2IP (IntAct/BioGRID) [PMID 26638075]; STIL (IntAct/BioGRID) [PMID 26638075, 34079125]; SWSAP1 (IntAct) [PMID 31665741]; SYNE3 (BioGRID) [PMID 34079125]; TCEAL4 (BioGRID) [PMID 23443559]; TCP1 (IntAct/BioGRID) [PMID 23443559, 26496610]; TFAM (BioGRID) [PMID 23443559]; TJP2 (BioGRID) [PMID 34079125]; TMPRSS13 (BioGRID) [PMID 23443559]; TOMM20 (IntAct/BioGRID) [PMID 26496610]; TOP3B (BioGRID) [PMID 34709727]; TP53 (BioGRID) [PMID 32807901]; TRADD (IntAct/BioGRID) [PMID 26496610]; TRAK2 (IntAct/BioGRID) [PMID 26186194, 28514442, 33961781]; TRIM36 (BioGRID) [PMID 34079125]; TRIM67 (BioGRID) [PMID 36215168]; TUBA1C (BioGRID) [PMID 23443559]; TUBAL3 (BioGRID) [PMID 33961781]; TUBB (BioGRID) [PMID 23443559].
NEDD1 interacts with TUBG1 (IntAct/BioGRID) [PMID 19509060, 23443559, 26496610, 33961781, 35271311]; TUBGCP2 (IntAct/BioGRID) [PMID 26496610, 33961781]; TUBGCP3 (IntAct/BioGRID) [PMID 23443559, 26496610, 33961781]; TUBGCP4 (IntAct/BioGRID) [PMID 23443559, 26496610, 33961781]; TUBGCP5 (IntAct/BioGRID) [PMID 26496610, 28514442, 33961781]; TUBGCP6 (IntAct/BioGRID) [PMID 23443559, 26496610, 33961781]; TXNDC11 (IntAct/BioGRID) [PMID 26496610]; UBA1 (BioGRID) [PMID 35271311]; VIM (BioGRID) [PMID 34079125]; WDFY3 (IntAct/BioGRID) [PMID 26496610]; XPO1 (BioGRID) [PMID 26673895]; YBX3 (IntAct/BioGRID) [PMID 26496610]; ZNF292 (IntAct/BioGRID) [PMID 26496610]; ZNF644 (IntAct/BioGRID) [PMID 26496610]; ZNRD2 (IntAct/BioGRID) [PMID 28514442, 33961781]; ZWINT (BioGRID) [PMID 23443559].